GO term: Ndc80 complex
Species: Mus musculus
Database: Gene Ontology annotations
Description: An essential outer kinetochore complex involved in the attachment of microtubule ends to the chromosomes during mitosis.
Identifier: GO:0031262
Synonyms: Nuf2-Ndc80 complex
Parent terms: is a protein-containing complex; part of outer kinetochore
Aspect: cellular component
Evidence codes: IBA biological aspect of ancestor; IEA electronic annotation; ISO sequence orthology; ISS sequence or structural similarity

Genes annotated directly (4):
- Ndc80 (NDC80 kinetochore complex component): part of, IEA; ISS; IBA; ISO
- Nuf2 (NUF2, NDC80 kinetochore complex component): part of, IEA; ISS; IBA; ISO
- Spc24 (SPC24, NDC80 kinetochore complex component, homolog (S. cerevisiae)): part of, ISS; IBA; IEA; ISO
- Spc25 (SPC25, NDC80 kinetochore complex component, homolog (S. cerevisiae)): part of, IEA; ISS; IBA; ISO
